Organism: Macaca mulatta
Source: Gene Ontology annotations
Aspect: biological process
Evidence codes: IEA electronic annotation; ISS sequence or structural similarity

Genes annotated directly (1):
- TGFB1 (transforming growth factor beta 1): involved in, IEA; ISS

GO term: negative regulation of skeletal muscle tissue development
Any process that stops, prevents, or reduces the frequency, rate or extent of skeletal muscle tissue development.
Identifier: GO:0048642
Synonyms: down regulation of skeletal muscle development; down-regulation of skeletal muscle development; downregulation of skeletal muscle development
Parent terms: is a negative regulation of striated muscle tissue development; is a regulation of skeletal muscle tissue development
Regulates: negatively regulates skeletal muscle tissue development
